# cellular response to cGMP (GO:0071321)

Organism: Rattus norvegicus
Source: miEAA, GO Annotations indirect mature

microRNAs (2):
- rno-miR-133a-3p
- rno-miR-1-3p
